Organism: Homo sapiens
Source: Harmonizome dataset GO Biological Process Annotations
Set type: biological process
Association: gene-biological process associations from curated gene annotations
Measurement: association by literature curation

Genes (23):
PHB2 MSX2 BTRC AREG LRP5 SRC VDR WNT4 EPHA2 CSF1 SLC12A2 ETV4 NCOA3 PGR DDR1 TGFB1 ESR1 CCL11 WNT5A TBX3 MED1 PML LRP6

Set: branching involved in mammary gland duct morphogenesis
The process in which the branching structure of the mammary gland duct is generated and organized. The mammary gland is a large compound sebaceous gland that in female mammals is modified to secrete milk. (Gene Ontology, GO_0060444)
Link: http://amigo.geneontology.org/amigo/term/GO:0060444
